# AMP salvage

Organism: Saccharomyces cerevisiae S288C
Source: Gene Ontology annotations
Aspect: biological process
Evidence codes: IBA biological aspect of ancestor; IEA electronic annotation

The chemical reactions and pathways resulting in the formation of adenosine monophosphate (AMP) from derivatives of it (either adenine, ADP or adenosine 3',5'-bisphosphate) without de novo synthesis.

Genes annotated directly (3):
- ADO1 (adenosine kinase): involved in, IEA
- APT1 (adenine phosphoribosyltransferase APT1): involved in, IBA; IEA
- APT2 (adenine phosphoribosyltransferase APT2): involved in, IBA; IEA

Identifier: GO:0044209
Synonyms: adenosine monophosphate salvage; AMP biosynthetic process via salvage pathway
Parent terms: is a AMP biosynthetic process; is a purine ribonucleotide salvage
